# NONHSAG002596

Organism: Homo sapiens
Source: miEAA, NPInter mature

microRNAs (2):
- hsa-miR-3167
- hsa-miR-7153-5p
